Organism: Mus musculus
Source: miEAA, miRPathDB KEGG mature

microRNAs (28):
- mmu-miR-126a-5p
- mmu-miR-3106-5p
- mmu-miR-1960
- mmu-miR-1194
- mmu-miR-3471
- mmu-miR-181d-5p
- mmu-miR-5114
- mmu-miR-3475-3p
- mmu-miR-712-5p
- mmu-miR-152-3p
- mmu-miR-3058-5p
- mmu-miR-3077-3p
- mmu-miR-493-3p
- mmu-miR-1224-5p
- mmu-miR-181c-5p
- mmu-miR-295-3p
- mmu-miR-294-3p
- mmu-miR-302b-3p
- mmu-miR-148a-3p
- mmu-miR-509-5p
- mmu-miR-291a-3p
- mmu-miR-302d-3p
- mmu-miR-302a-3p
- mmu-miR-122-5p
- mmu-miR-378a-3p
- mmu-miR-181b-5p
- mmu-miR-5133
- mmu-miR-148b-3p

microRNA set: Antigen processing and presentation
